Organism: Mus musculus
Source: MSigDB 2026.2.Mm, Mammalian Phenotype Ontology

Members (7):
Col4a3 Mafb Magi2 Myo1e Nphs2 Rhpn1 Wt1

Gene list: MP_PODOCYTE_MICROVILLUS_TRANSFORMATION
aberrant formation of numerous slender cellular projections resembling microvilli or vesicle-like structures along the apical surface of podocytes, suggestive of podocyte injury
Exact source: MP:0011868
